Organism: Homo sapiens
Source: DSigDB
Evidence: kinase inhibitor profiling, Roche panel

Targets (5):
- CDC7 (cell division cycle 7): Ki 3.16228 nM
- CDK2 (cyclin dependent kinase 2): Ki 12.5893 nM
- CDK5 (cyclin dependent kinase 5): Ki 5.01187 nM
- CLK4 (CDC like kinase 4): Ki 1.25893 nM
- PRKX (protein kinase cAMP-dependent X-linked catalytic subunit): Ki 1.58489 nM

Compound: Kinome_1107
